# GO0042552 myelination

Organism: Homo sapiens
Source: miEAA, miRWalk GO mature

microRNAs (42):
- hsa-miR-652-3p
- hsa-miR-145-5p
- hsa-miR-192-5p
- hsa-miR-744-5p
- hsa-miR-124-3p
- hsa-miR-1-3p
- hsa-miR-93-5p
- hsa-let-7a-5p
- hsa-miR-21-5p
- hsa-miR-320a-3p
- hsa-miR-132-3p
- hsa-miR-633
- hsa-miR-15a-5p
- hsa-miR-218-5p
- hsa-miR-760
- hsa-miR-455-3p
- hsa-miR-425-5p
- hsa-miR-30a-5p
- hsa-miR-150-5p
- hsa-miR-32-5p
- hsa-miR-155-5p
- hsa-miR-26b-5p
- hsa-miR-130b-3p
- hsa-miR-15b-5p
- hsa-miR-24-3p
- hsa-miR-92b-3p
- hsa-miR-331-3p
- hsa-miR-335-5p
- hsa-let-7b-5p
- hsa-miR-100-5p
- hsa-miR-92a-3p
- hsa-miR-106b-5p
- hsa-let-7c-5p
- hsa-miR-615-3p
- hsa-let-7f-5p
- hsa-miR-16-5p
- hsa-miR-196a-5p
- hsa-miR-215-5p
- hsa-miR-200c-3p
- hsa-miR-222-3p
- hsa-miR-193b-3p
- hsa-miR-214-3p
